# Viral Messenger RNA Synthesis

Organism: Homo sapiens
Source: Harmonizome dataset Reactome Pathways 2024
Set type: pathway
Association: protein-pathway associations from curated pathways
Measurement: association by literature curation

Genes (48):
NUP50, POLR2K, POLR2A, NUP98, POLR2E, POM121C, NUP133, SEH1L, NUP153, NUP58, RANBP2, POLR2C, NUP54, NUP43, NUP160, NUP93, NUP37, POM121, GTF2F1, POLR2L, NUP35, NUP214, NUP205, GTF2F2, PBRM1,
RAE1, NDC1, POLR2F, SEC13, NUP188, AAAS, POLR2I, TPR, ZNF384, NUP42, NUP62, POLR2D, GNL3, NUP155, BLOC1S6, NUP85, NUP210, NUP107, POLR2H, POLR2B, NUP88, POLR2J, POLR2G

Link: https://reactome.org/PathwayBrowser/#/R-HSA-168325
